Lesch Nyhan syndrome
Homo sapiens, Enrichr library Rare Diseases AutoRIF ARCHS4 Predictions

Set type: genes associated with a disease
Resource: https://amp.pharm.mssm.edu/geneshot/

Genes (200):
ABCD1, ACADVL, ACP2, ACSL1, ADRM1, AGPAT2, AKT1, AKT1S1, ALDH4A1, AMDHD2, ANAPC2, ANXA11, AP1B1, AP5B1, AP5Z1, APH1A, ARAP1, ARHGEF11, ATXN7L3, BAG6, BCAP31, BCL3, BSG, C1QC, CAPN1,
CAPNS1, CAPZB, CARM1, CD68, CD81, CDC37, CEBPB, CENPB, CERS2, CHMP4B, CLCN7, CLPTM1, CLUH, CORO1B, CREG1, CTDSP1, CTSA, CTSB, CTSD, CTSZ, CYBA, CYP27A1, DCAF15, DNASE1L1, DNM2,
DPP7, EFHD2, EHD1, EPHX1, EPOP, ERF, ESRRA, FBXW5, FCGRT, FLII, FLVCR2, FURIN, GAA, GNAI2, GNB2, GPX1, GPX4, GRAMD1A, GRINA, GRN, GSTO1, HEXB, HS1BP3, IKBKG, IL13RA1,
INF2, IRAK1, ISOC2, ISY1-RAB43, KIAA2013, KLF16, LAMP1, LASP1, LRP10, MAFG, MAN2B1, MAP2K3, MAPKAPK2, MGAT1, MGAT4B, MINK1, MOB3C, MOGS, MYO9B, NACC1, NAGLU, NCLN, NECTIN2, NELFB, NFKB2,
NINJ1, NUCB1, OAZ1, OGFR, OSGIN1, P4HB, PACSIN2, PC, PCK2, PCYT2, PEPD, PFKFB3, PIM3, PLAUR, PLCB3, PLEKHM2, PLEKHO2, PNPLA6, POR, PPIF, PPP1R12C, PPP6R1, PRKCD, PSAP, PTPA,
PYGL, RAB1B, RAB20, RAB35, RAB5C, RER1, REXO1, RILP, RNH1, RPS6KA4, RXRA, SART1, SBNO2, SCAF1, SDF4, SEC61A1, SEPHS2, SEPTIN9, SIRPA, SLC15A3, SLC27A4, SLC38A10, SLC39A7, SLC4A2, SLC66A2,
SMG5, SPHK1, SPSB1, SQOR, SQSTM1, SRC, SRXN1, STK40, STRN4, STXBP2, SURF4, SZRD1, TAGLN2, TAOK2, TFE3, TICAM1, TKT, TLN1, TMBIM1, TMED9, TMEM127, TMEM250, TMEM259, TMEM63B, TNFRSF1A,
TNIP1, TOM1, TPCN1, TPD52L2, TRAF7, TRIM25, TRIP10, TSPAN4, TSPO, TWF2, U2AF2, UBTD1, UNC93B1, UPF1, USF2, VAC14, VASP, WBP2, WDR1, WDR81, XAB2, ZDHHC5, ZNF787, ZNF865, ZYX
